GO term: myosin light chain binding
Species: Saccharomyces cerevisiae S288C
Database: Gene Ontology annotations
Description: Binding to a light chain of a myosin complex.
Identifier: GO:0032027
Parent terms: is a myosin binding
Child terms with annotated genes: myosin II light chain binding (2)
Aspect: molecular function
Evidence codes: IPI physical interaction

Genes annotated directly (2):
- IQG1 (Iqg1p): enables, IPI with MLC1 (has input MLC1) PMID:10873803
- MYO1 (myosin 1): enables, IPI with MLC1 (has input MLC1) PMID:15210731; IPI with MLC2 (has input MLC2) PMID:15210731
